Cell type: Plasmablast, lymph node
Species: Homo sapiens
Database: Human Reference Atlas ASCT+B tables
Located in: Light Zone; Medullary Cord
Organ: lymph node

Gene markers (4):
- SDC1 (syndecan 1)
- CD38 (CD38 molecule)
- PRDM1 (PR/SET domain 1)
- IRF4 (interferon regulatory factor 4)

Protein markers (7):
- CD27+
- CXCR4+
- CD138+
- CD38++
- CD79a+
- IRF4+
- CD20-
